# positive regulation of melanocyte differentiation (GO:0045636)

Organism: Homo sapiens
Source: miEAA, GO Annotations indirect mature

microRNAs (30):
hsa-let-7d-5p, hsa-miR-101-3p, hsa-miR-125a-5p, hsa-miR-138-1-3p, hsa-miR-138-5p, hsa-miR-141-3p, hsa-miR-144-3p, hsa-miR-153-3p, hsa-miR-153-5p, hsa-miR-154-5p, hsa-miR-16-5p, hsa-miR-181a-5p, hsa-miR-200a-3p, hsa-miR-200b-3p, hsa-miR-200c-3p, hsa-miR-203a-3p, hsa-miR-205-5p, hsa-miR-215-5p, hsa-miR-221-3p, hsa-miR-222-3p, hsa-miR-30c-5p, hsa-miR-30e-5p, hsa-miR-320a-3p, hsa-miR-335-5p, hsa-miR-338-3p,
hsa-miR-34a-5p, hsa-miR-429, hsa-miR-4782-3p, hsa-miR-590-3p, hsa-miR-708-5p
